microRNA set: ALPI
Species: Homo sapiens
Database: miEAA, miRTarBase mature

microRNAs (28):
hsa-miR-1-3p, hsa-miR-1238-5p, hsa-miR-134-5p, hsa-miR-148b-3p, hsa-miR-206, hsa-miR-26b-5p, hsa-miR-3118, hsa-miR-3164, hsa-miR-3200-5p, hsa-miR-328-5p, hsa-miR-4481, hsa-miR-4682, hsa-miR-4687-3p, hsa-miR-4745-5p, hsa-miR-4758-5p, hsa-miR-486-3p, hsa-miR-6128, hsa-miR-613, hsa-miR-637, hsa-miR-6721-5p, hsa-miR-6795-5p, hsa-miR-6820-3p, hsa-miR-6828-5p, hsa-miR-6885-5p, hsa-miR-6887-5p,
hsa-miR-7109-5p, hsa-miR-7974, hsa-miR-873-5p
